Organism: Sus scrofa
Source: Gene Ontology annotations
Aspect: biological process
Evidence codes: IBA biological aspect of ancestor

Genes annotated directly (1):
- INVS (inversin): involved in, IBA

GO term: protein localization to ciliary inversin compartment
A process in which a protein is transported to, or maintained in, a location within a ciliary inversin compartment.
Identifier: GO:1904108
Synonyms: protein localisation in ciliary inversin compartment; protein localisation to ciliary inversin compartment; protein localization in ciliary inversin compartment
Parent terms: is a protein localization to cilium
